Organism: Homo sapiens
Source: Human Protein Atlas

Genes (236):
ABHD17A, ABHD8, ADAT3, ADGRE5, AKAP8, ALKBH7, AMH, ANO8, AP1M1, AP3D1, APBA3, ARHGEF18, ARMC6, ASF1B, ATG4D, ATP13A1, ATP5F1D, BABAM1, BORCS8, BRD4, BSG, BTBD2, C19orf25, C19orf44, C19orf53,
C6orf52, CACTIN, CARM1, CC2D1A, CCDC124, CD320, CDC34, CDC37, CHAF1A, CHERP, CLPP, COLGALT1, COPE, CRTC1, CSNK1G2, DAPK3, DAZAP1, DDA1, DDX39A, DDX49, DEAF1, DHPS, DNAJB1, DNM2, DNMT1,
DOHH, DOT1L, DPP9, DUS3L, ECSIT, EIF3G, ELAVL1, ELL, ELOF1, ENSG00000131152, ENSG00000267001, ENSG00000267157, ENSG00000267740, ENSG00000288684, EPS15L1, EVI5L, FAM174C, FAM32A, FARSA, FBXL12, FBXW9, FDX2, FEM1A, FKBP8, FZR1,
GADD45GIP1, GATAD2A, GCDH, GET3, GNA11, GPR108, GPX4, GTF2F1, GTPBP3, HACL2, HAUS8, HDGFL2, HSD11B1L, IER2, ILF3, KDM4B, KEAP1, KHSRP, KLF16, KLHL26, KRI1, KXD1, LMNB2, LSM4, MADCAM1,
MAP1S, MAP2K2, MAP2K7, MARCHF2, MAU2, MBD3, MED16, MED26, MEX3D, MICOS13, MIDN, MIER2, MLLT1, MPND, MPV17L2, MRI1, MRPL17, MRPL34, MRPL4, MRPL54, MVB12A, MYO9B, NACC1, NCLN, NDUFA11,
NDUFA13, NDUFA7, NDUFB7, NDUFS7, NFIC, NR2C2AP, NR2F6, OCEL1, P2RY11, PCSK4, PET100, PGLS, PIAS4, PIK3R2, PIN1, PIP5K1C, PKN1, PLEKHJ1, PLPPR2, PNPLA6, POLR2E, POLRMT, PPAN, PPAN-P2RY11, PPP1R3A,
PRDX2, PRKACA, PRKCSH, PSPN, PTBP1, PTPRS, QTRT1, RAB11B, RAB8A, RAD23A, RANBP3, RAVER1, REX1BD, REXO1, RFX1, RFXANK, RNASEH2A, RNF126, SAFB, SAFB2, SBNO2, SCAMP4, SF3A2, SGTA, SH3GL1,
SIN3B, SIRT6, SLC25A23, SLC35E1, SMARCA4, SMIM7, SNAPC2, SPC24, SPPL2B, SSBP4, STK11, STX10, SUGP1, SWSAP1, TECR, TGFBR3L, THOP1, TICAM1, TIMM13, TIMM29, TLE5, TMED1, TMEM161A, TMEM205, TMEM259,
TNPO2, TPGS1, TRAPPC5, TRIP10, TRIR, TRMT1, TSSK6, TYK2, UBL5, UBXN6, UPF1, UQCR11, USE1, WDR18, WDR83, WDR83OS, WIZ, XAB2, YIPF2, YJU2, YJU2B, ZBTB7A, ZGLP1, ZNF317, ZNF333,
ZNF358, ZNF414, ZNF490, ZNF557, ZNF561, ZNF562, ZNF627, ZNF653, ZNF77, ZNF791, ZSWIM4

Gene class: Cell line expression cluster 23: Non-specific - Transcription
